retinitis pigmentosa 19
Mus musculus, Alliance of Genome Resources disease annotations

A retinitis pigmentosa that has material basis in mutation in the ABCA4 gene on chromosome 1p22.

Identifier: DOID:0110354
Synonyms: RP19
Parent terms: is a autosomal recessive disease; is a retinitis pigmentosa
Evidence codes: IEA electronic annotation; TAS traceable author statement

Associated genes (1):
- Abca4 (ATP-binding cassette, sub-family A member 4): implicated, TAS (Abca4<tm1Ght>) PMID:18515570 | implicated via orthology, IEA based on ABCA4 (Hsa)
